microRNA set: GO0004252 serine type endopeptidase activity
Species: Homo sapiens
Database: miEAA, miRWalk GO mature

microRNAs (61):
- hsa-miR-124-3p
- hsa-miR-1301-3p
- hsa-miR-181a-5p
- hsa-miR-877-5p
- hsa-miR-103a-3p
- hsa-miR-155-5p
- hsa-miR-193b-3p
- hsa-miR-215-5p
- hsa-let-7c-5p
- hsa-miR-30c-2-3p
- hsa-miR-320a-3p
- hsa-miR-10a-5p
- hsa-miR-224-5p
- hsa-miR-7-5p
- hsa-miR-16-5p
- hsa-miR-1-3p
- hsa-miR-93-5p
- hsa-miR-197-3p
- hsa-miR-30a-5p
- hsa-miR-769-3p
- hsa-miR-128-3p
- hsa-let-7e-5p
- hsa-miR-454-3p
- hsa-miR-615-3p
- hsa-miR-218-5p
- hsa-miR-125a-5p
- hsa-miR-1296-5p
- hsa-miR-10b-5p
- hsa-miR-17-5p
- hsa-miR-505-5p
- hsa-miR-204-5p
- hsa-miR-23b-3p
- hsa-miR-33a-5p
- hsa-miR-148b-3p
- hsa-miR-142-3p
- hsa-miR-338-3p
- hsa-miR-21-5p
- hsa-miR-516a-5p
- hsa-miR-34a-5p
- hsa-miR-26b-5p
- hsa-miR-29b-3p
- hsa-let-7f-5p
- hsa-miR-98-5p
- hsa-miR-93-3p
- hsa-miR-652-3p
- hsa-miR-107
- hsa-miR-24-3p
- hsa-miR-484
- hsa-miR-375-3p
- hsa-miR-27b-3p
- hsa-miR-9-5p
- hsa-miR-877-3p
- hsa-miR-20a-3p
- hsa-miR-335-5p
- hsa-miR-744-5p
- hsa-let-7b-5p
- hsa-miR-192-5p
- hsa-miR-186-5p
- hsa-miR-25-3p
- hsa-miR-132-3p
- hsa-miR-451a
